GO term: regulation of opsonization
Species: Macaca mulatta
Database: Gene Ontology annotations
Description: Any process that modulates the frequency, rate or extent of opsonization.
Identifier: GO:1903027
Parent terms: is a regulation of immune effector process; is a regulation of cellular process
Regulates: regulates opsonization
Child terms with annotated genes: positive regulation of opsonization (7)
Aspect: biological process
Evidence codes: IEA electronic annotation

Genes annotated directly (1):
- C4BPB (complement component 4 binding protein beta): involved in, IEA

Further genes annotated to more specific terms (7):
- LOC712405
- COLEC10 (collectin subfamily member 10)
- FCN3 (ficolin 3)
- ALLC (allantoicase)
- MBL2 (mannose binding lectin 2)
- COLEC11 (collectin subfamily member 11)
- MYO18A (myosin XVIIIA)
